middle cervical ganglion NPY neuron, peripheral nervous system
Homo sapiens, Human Reference Atlas ASCT+B tables

Located in: middle cervical ganglion
Organ: peripheral nervous system
References: Kokubun (2019) http://dx.doi.org/10.1016/j.tice.2019.04.006; http://dx.doi.org/10.1016/j.tice.2019.04.006

Protein markers (1):
NPY
